Organism: Escherichia coli K-12
Source: Gene Ontology annotations
Aspect: biological process
Evidence codes: IEA electronic annotation; IMP mutant phenotype

Genes annotated directly (3):
- hldE (fused heptose 7-phosphate kinase/heptose 1-phosphate adenyltransferase): acts upstream of or within, IMP PMID:10629197 | involved in, IEA
- rfaD (ADP-L-glycero-D-mannoheptose 6-epimerase): involved in, IEA
- gmhB (D-glycero-beta-D-manno-heptose-1,7-bisphosphate 7-phosphatase): involved in, IEA

GO term: ADP-L-glycero-beta-D-manno-heptose biosynthetic process
The chemical reactions and pathways resulting in the formation of ADP-L-glycero-beta-D-manno-heptose, an ADP-L-glycero-D-manno-heptose having beta-configuration at the anomeric centre of the heptose. ADP-L-glycero-beta-D-manno-heptose (also called ADP-L-beta-D-heptose or ADP-L-glycero-D-manno-heptose) is a nucleotide-sugar precursor of the inner core lipopolysaccharide (LPS) from D-glycero-beta-D-manno-heptose 7-phosphate.
Identifier: GO:0097171
Synonyms: ADP-L-glycero-beta-D-manno-heptose anabolism; ADP-L-glycero-beta-D-manno-heptose biosynthesis; ADP-L-glycero-beta-D-manno-heptose formation; ADP-L-glycero-beta-D-manno-heptose synthesis
Parent terms: is a nucleotide-sugar biosynthetic process
